positive regulation of mitotic division septum assembly
Candida dubliniensis CD36, Gene Ontology annotations

Any process that activates or increases the frequency, rate or extent of mitotic division septum formation. Division septum formation is the assembly and arrangement of a septum that spans the plasma membrane interface between progeny cells following cytokinesis.

Identifier: GO:0140281
Synonyms: activation of division septum formation involved in mitotic cell cycle; activation of formation of division septum involved in mitotic cell cycle; activation of mitotic division septum assembly; activation of septin assembly and septum biosynthesis involved in mitotic cell cycle; activation of septin assembly and septum formation involved in mitotic cell cycle; positive regulation of division septum formation involved in mitotic cell cycle
Parent terms: is a positive regulation of division septum assembly; is a regulation of mitotic division septum assembly; is a positive regulation of mitotic cytokinetic process
Regulates: positively regulates mitotic division septum assembly
Aspect: biological process
Evidence codes: IEA electronic annotation

Genes annotated directly: acts upstream of or within, IEA (7):
- CDC5 (polo kinase)
- CDC15 (serine/threonine protein kinase)
- RGD1 (Rgd1p)
- CNA1
- CD36_87040 (uncharacterized protein)
- CDC24 (Rho family guanine nucleotide exchange factor)
- TEM1 (Ras family GTPase)
